Organism: Rattus norvegicus
Source: Alliance of Genome Resources disease annotations
Further genes annotated only to more specific terms: 336
Evidence codes: IDA direct assay; IEA electronic annotation; IEP expression pattern; IMP mutant phenotype

Associated genes (243):
- App: marker, IEP PMID:11743996
- Cat: implicated, IDA PMID:21213399 | implicated via orthology, IEA based on CAT (Hsa)
- Lif (LIF, interleukin 6 family cytokine): marker, IEP PMID:20221422
- Il1b: marker, IEP PMID:23110519
- Ager: marker, IEP PMID:12618340
- Inhba (inhibin subunit beta A): implicated via orthology, IEA based on INHBA (Hsa) | marker, IEP PMID:10415398 | marker via orthology, IEA based on INHBA (Hsa)
- Ptgs2: implicated, IDA PMID:12535784 | marker, IEP PMID:21718970
- Anxa1: implicated, IMP PMID:1830327 | implicated via orthology, IEA based on ANXA1 (Hsa)
- Gc: marker, IEP PMID:11239198
- Tubb6: implicated via orthology, IEA based on TUB2 (Sce)
- Tubb2a: implicated via orthology, IEA based on TUB2 (Sce)
- Bmal1: marker, IEP PMID:23336172
- Il18: marker, IEP PMID:11807395
- F2r: marker, IEP PMID:14705148
- Ctsl: marker, IEP PMID:18404379
- Apaf1 (apoptotic peptidase activating factor 1): marker, IEP PMID:17640469
- Ctsc: marker, IEP PMID:12843783
- Epo: implicated via orthology, IEA based on EPO (Hsa) | marker, IEP PMID:24034924
- Creb1: marker, IEP PMID:23644141
- Casp12: implicated, IDA PMID:18603371 | marker, IEP PMID:12598725
- Slc11a2 (solute carrier family 11 member 2): marker, IEP PMID:21325818
- Hmox1: marker, IEP PMID:16464361; IEP PMID:25447631 | implicated, IMP PMID:21276833
- Igfbp3: marker, IEP PMID:10709766
- Hdac3: marker, IEP PMID:23716065
- S100b: marker, IEP PMID:21695352 | marker via orthology, IEA based on S100B (Hsa)
- Ghr: marker, IEP PMID:19524466
- Igf1: implicated via orthology, IEA based on IGF1 (Hsa) | marker, IEP PMID:19766709 | implicated, IDA PMID:16882007; IDA PMID:23694759
- Gal (galanin and GMAP prepropeptide): marker, IEP PMID:16458372
- Casp6 (caspase 6): marker, IEP PMID:11311984
- Gsn: marker via orthology, IEA based on GSN (Hsa)
- Mmp9: implicated, IDA PMID:16846501
- Edn1: marker, IEP PMID:8113329
- Aqp8: marker, IEP PMID:19616516
- Spi1: marker, IEP PMID:10713349
- Plat: marker, IEP PMID:18467699 | implicated via orthology, IEA based on PLAT (Hsa)
- Map2: marker, IEP PMID:21948028 | implicated, IDA PMID:21300124
- Ccr5 (C-C motif chemokine receptor 5): marker, IEP PMID:9670989; IEP PMID:16516309
- Map1lc3a: marker, IEP PMID:25919564
- Esr2: marker, IEP PMID:10414967
- Vip: implicated, IDA PMID:18158987
- Hsp90aa1 (heat shock protein 90 alpha family class A member 1): marker via orthology, IEA based on HSP90AA1 (Hsa)
- Lonp1: implicated, IDA PMID:12082077
- Tfrc: marker, IEP PMID:22639386
- Apoe: marker, IEP PMID:28620701
- Tf: implicated via orthology, IEA based on TF (Hsa)
- Igf2: marker via orthology, IEA based on IGF2 (Hsa)
- Hspa8: marker, IEP PMID:16805800
- Grin2b: marker, IEP PMID:19761817
- Prkaca: marker, IEP PMID:12150772
- Tubb1 (tubulin, beta 1 class VI): implicated via orthology, IEA based on TUB2 (Sce)
- Slc29a1: implicated, IMP PMID:15829178
- Adk: marker, IEP PMID:25720338
- Ptpn5 (protein tyrosine phosphatase, non-receptor type 5): marker, IEP PMID:10537057
- Mir223: implicated, IMP PMID:31791013
- Foxo3: marker, IEP PMID:24229603
- Tlr4: implicated via orthology, IEA based on TLR4 (Hsa) | marker, IEP PMID:25530127
- Dpysl2: marker, IEP PMID:19524114
- Rnf146: marker, IEP PMID:28108258
- Casp1: marker, IEP PMID:23046993
- Tlr2: marker, IEP PMID:25530127; IEP PMID:26475712
- Fas: marker, IEP PMID:16796407; IEP PMID:21843499
- Mbp: marker, IEP PMID:23715956
- Nes: marker, IEP PMID:17697621
- Nos1 (nitric oxide synthase 1): marker, IEP PMID:21718970 | implicated, IMP PMID:17451676
- Map3k7: marker, IEP PMID:32734729
- Cst3 (cystatin C): marker via orthology, IEA based on CST3 (Hsa)
- Slc8a1: implicated, IMP PMID:22036625 | marker, IEP PMID:12377375; IEP PMID:17662498
- Bad (BCL2-associated agonist of cell death): marker, IEP PMID:22843461; IEP PMID:18078455
- Adamts1: marker, IEP PMID:17073862
- Btg2: marker, IEP PMID:7684483
- Tubb2b: implicated via orthology, IEA based on TUB2 (Sce)
- Dag1: marker, IEP PMID:21192954
- Csf1r: implicated, IMP PMID:32522286 | marker, IEP PMID:33101590
- Prkca: marker, IEP PMID:18032736
- Kdr: implicated, IMP PMID:18951929; IMP PMID:21277350
- Acvr2b: marker via orthology, IEA based on ACVR2B (Hsa)
- Casp9: marker, IEP PMID:23046993; IEP PMID:24089674
- Cxcl10 (C-X-C motif chemokine ligand 10): marker, IEP PMID:17549754
- Tek: marker, IEP PMID:11919509
- Cxcr3: marker, IEP PMID:17549754
- Mbd2: marker, IEP PMID:23716065
- Grin3a: marker, IEP PMID:23883441
- Egr1: marker, IEP PMID:7684483
- Srgap1 (SLIT-ROBO Rho GTPase activating protein 1): implicated, IMP PMID:31356825
- Mir140: marker via orthology, IEA based on MIR140 (Hsa)
- Cdk5r1 (cyclin-dependent kinase 5 regulatory subunit 1): implicated, IMP PMID:25665755
- Aif1 (allograft inflammatory factor 1): marker, IEP PMID:18301954; IEP PMID:19447505
- Oaz1: marker, IEP PMID:19531214
- Endog: marker, IEP PMID:18568342
- Hspa9: marker, IEP PMID:7629893
- Irak1: marker, IEP PMID:21925238
- Itgam: marker, IEP PMID:19019197
- Scn5a: marker, IEP PMID:19471098
- Hcn1: marker, IEP PMID:19892002; IEP PMID:24838625
- Ireb2: marker, IEP PMID:27602087
- Angpt2: implicated, IDA PMID:17494864
- Bnip3l (BCL2 interacting protein 3 like): marker, IEP PMID:24072673
- Cited2: marker, IEP PMID:16434029
- Src: marker, IEP PMID:32184165 | implicated, IDA PMID:15854740
- Slc9a1: implicated, IMP PMID:20883671
- Cxcl12: marker, IEP PMID:18206136
- Bcan: marker, IEP PMID:15817274
- Pcna: marker, IEP PMID:12099899
- Aco1: marker, IEP PMID:22639386
- Nox1: implicated, IMP PMID:24294978
- Adora1 (adenosine A1 receptor): marker, IEP PMID:25720338
- Apex1: marker, IEP PMID:9030714
- Mmp13: implicated, IDA PMID:16112096
- Ret: marker, IEP PMID:10407114
- Proz: implicated via orthology, IEA based on PROZ (Hsa)
- Ppp1r1b (protein phosphatase 1, regulatory (inhibitor) subunit 1B): marker, IEP PMID:23153068
- Casp3: marker, IEP PMID:21189961; IEP PMID:23046993; IEP PMID:24089674; 2 more | implicated, IDA PMID:18603371
- Prkcd: implicated, IMP PMID:17350602
- Prkdc: implicated, IMP (Prkdc<em1Sage>) PMID:30485360; IMP PMID:30485360
- Ada (adenosine deaminase): marker, IEP PMID:25720338
- Tubb4b: implicated via orthology, IEA based on TUB2 (Sce)
- Hif1a: marker, IEP PMID:17101276; IEP PMID:18210138; IEP PMID:24072673; 1 more | implicated, IDA PMID:18369388; IDA PMID:19595151
- Il6: implicated via orthology, IEA based on IL6 (Hsa)
- Dbh: marker, IEP PMID:18356740
- Serpine1: implicated via orthology, IEA based on SERPINE1 (Hsa) | implicated, IDA PMID:27108052
- Ptk2b: implicated, IDA PMID:10964954
- Angpt1: implicated via orthology, IEA based on ANGPT1 (Hsa)
- Aqp4: marker, IEP PMID:19616516
- Cast: marker, IEP PMID:10318818 | implicated, IDA PMID:16467455
- Ywhab: marker, IEP PMID:15902199
- Cspg4: marker, IEP PMID:21864831
- Mcm2: marker, IEP PMID:17931356
- Daxx: implicated, IMP PMID:21843499
- Fgf1: implicated via orthology, IEA based on FGF1 (Hsa) | implicated, IDA PMID:19497570
- Epha4: marker, IEP PMID:21736568
- Tubb5: implicated via orthology, IEA based on TUB2 (Sce)
- Gstp1: implicated, IDA PMID:16645134
- Kcnk2: marker, IEP PMID:14741413
- Cav1: marker, IEP PMID:16417587
- Bcl2: implicated, IDA PMID:15585409 | marker, IEP PMID:21189961; IEP PMID:24089674; IEP PMID:29635023
- Csf3: implicated via orthology, IEA based on CSF3 (Hsa)
- Mmp14: marker, IEP PMID:15963646
- Cs: implicated, IDA PMID:15132986; IDA PMID:15569775
- Mpo: marker, IEP PMID:25720338
- Tnfrsf1a: implicated, IDA PMID:16442237
- Bax: marker, IEP PMID:21189961; IEP PMID:24089674; IEP PMID:29635023
- Tgfb1: marker, IEP PMID:14997937
- Tjp1: marker, IEP PMID:19712057
- Akt1: marker, IEP PMID:21596097
- Ctsb: marker, IEP PMID:18404379
- Ccl2: marker, IEP PMID:19260320; IEP PMID:9270493
- Faslg: marker, IEP PMID:18410517
- Fos: marker, IEP PMID:25262910
- Mdk: implicated via orthology, IEA based on MDK (Hsa)
- Robo1: implicated, IMP PMID:31356825
- Drd2: marker, IEP PMID:11474153
- Naglu: marker, IEP PMID:25720338
- Pgf (placental growth factor): implicated via orthology, IEA based on PGF (Hsa)
- Ppbp: marker via orthology, IEA based on PPBP (Hsa)
- Dnmt3a: marker, IEP PMID:23716065
- Casp8: marker, IEP PMID:23046993; IEP PMID:29635023
- Mapt: implicated, IDA PMID:15353210; IDA PMID:25665755
- Nr3c1: marker, IEP PMID:17344647
- Ttr: marker, IEP PMID:15469881
- Fga: implicated, IDA PMID:22737923
- C3: marker, IEP PMID:14561876
- Slc8a2: marker, IEP PMID:16107787
- Pla2g4a: marker, IEP PMID:15306117
- Cp: marker, IEP PMID:18273071
- Msi1: marker, IEP PMID:12205668
- Slc6a1: implicated, IMP PMID:15084665
- Tfam: marker, IEP PMID:18723421
- Eif2s1: implicated, IDA PMID:8092984
- Tubb4a: implicated via orthology, IEA based on TUB2 (Sce)
- Plau: implicated, IDA PMID:19587273 | marker, IEP PMID:18467699
- Akap12: marker, IEP PMID:21334414
- Ptgis: implicated, IDA PMID:16094316
- Ccr2: marker, IEP PMID:18095591
- Alox15: marker, IEP PMID:20167207
- Aqp5: marker, IEP PMID:19616516
- Mapk8: implicated, IDA PMID:15797868
- Nppa: implicated via orthology, IEA based on NPPA (Hsa)
- Kcnk10: marker, IEP PMID:15652517
- Pdgfb: marker, IEP PMID:10215166
- Fadd: marker, IEP PMID:29635023
- Bace1: marker, IEP PMID:28683457
- Nptxr: marker, IEP PMID:12242102
- Grin1: marker, IEP PMID:19761817
- Pak1: marker, IEP PMID:17997827
- Sele: implicated via orthology, IEA based on SELE (Hsa)
- Ptprz1 (protein tyrosine phosphatase, receptor type Z1): marker, IEP PMID:16041802
- Gja1 (gap junction protein, alpha 1): marker, IEP PMID:21718970
- Adnp: implicated, IDA PMID:16938277
- Crp: implicated via orthology, IEA based on CRP (Hsa)
- Crh: marker, IEP PMID:8541482
- Ero1a: marker, IEP PMID:12694393
- Mmp2: marker, IEP PMID:15963646
- Ntrk1: marker, IEP PMID:19633950
- Fth1: marker, IEP PMID:22639386
- Grin2a: marker, IEP PMID:19761817
- Gria1: implicated via orthology, IEA based on Gria1 (Mmu)
- Th: marker, IEP PMID:18356740
- Il17a: marker via orthology, IEA based on IL17A (Hsa) | marker, IEP PMID:16305645
- Zeb2: marker, IEP PMID:31784544 | implicated, IMP PMID:34852714
- Gfra1: marker, IEP PMID:10407114
- Nos3: implicated, IMP PMID:17600658; IDA PMID:21212863; IMP PMID:15703700
- Dusp6: marker, IEP PMID:10908038
- Akap1: marker, IEP PMID:18323779
- Ddit3: marker, IEP PMID:15921666
- Bmp6: marker, IEP PMID:11245809
- Cnp: marker, IEP PMID:19747899
- Hspa1a: marker, IEP PMID:22526757
- Prkacb: marker, IEP PMID:12150772
- Fst: marker, IEP PMID:10415398
- Slit2: marker, IEP PMID:31356825
- Sos1: implicated, IDA PMID:26442853
- Ccl20 (C-C motif chemokine ligand 20): marker, IEP PMID:9916893
- Naip6: marker, IEP PMID:9288726
- Glud1: marker, IEP PMID:7808037
- Hspa1b: implicated, IMP PMID:16397188
- Becn1: marker, IEP PMID:17936001; IEP PMID:22449108; IEP PMID:25919564 | implicated, IMP PMID:19574998
- Abcb1b: marker, IEP PMID:15049514
- Epor: marker, IEP PMID:14732457
- Clock: marker, IEP PMID:23336172
- Lgals3: marker, IEP PMID:10931529
- Cdk5 (cyclin-dependent kinase 5): implicated, IMP PMID:14502288
- Tubb3: implicated via orthology, IEA based on TUB2 (Sce)
- Nrf1: marker, IEP PMID:18723421
- Ppp1r15a: marker, IEP PMID:15713259
- Csf2rb: marker, IEP PMID:7643220
- Ptgs1: marker via orthology, IEA based on PTGS1 (Hsa)
- Trpc6: marker, IEP PMID:31784544
- Irak4: marker, IEP PMID:21925238
- Aqp3 (aquaporin 3 (Gill blood group)): marker, IEP PMID:19616516
- Agtr2: implicated, IMP PMID:22569153
- Mmp3: marker, IEP PMID:21038694
- Slc8a3: marker, IEP PMID:16107787
- Alox5: implicated, IMP PMID:20204486
- Il6st: marker, IEP PMID:15469886
- Bcl2l1: marker, IEP PMID:22843461; IEP PMID:17706879 | implicated, IDA PMID:24195677
- Bmp4: marker, IEP PMID:23236544
- Map3k5: marker, IEP PMID:21843499
- Oprm1: marker, IEP PMID:16176345
- Mdh2: implicated, IDA PMID:6282622
- Mir210: implicated, IMP PMID:24089674; IMP PMID:26875527 | marker via orthology, IEA based on MIR210 (Hsa)
- Aifm1 (apoptosis inducing factor, mitochondria associated 1): marker, IEP PMID:12871572; IEP PMID:28108258
- Clu: marker, IEP PMID:12782389
- Hcn2: marker, IEP PMID:24838625

Disease: brain ischemia
An ischemia that is characterized by insufficient blood flow to the brain to meet metabolic demand.
Identifier: DOID:2316
Synonyms: brain ischemias; Cerebral Hypoperfusion; cerebral ischemia; Cerebral Ischemias; Ischaemic encephalopathy; ischemic encephalopathies
Parent terms: is a ischemia; is a cerebrovascular disease
Child terms with annotated genes: transient cerebral ischemia (224); brain infarction (275); Brain Hypoxia-Ischemia (1)
